Organism: Homo sapiens
Source: Enrichr library DisGeNET
Set type: genes associated with a disease
Resource: https://www.disgenet.org

Genes (10):
- AP2S1 (adaptor related protein complex 2 subunit sigma 1)
- CASR (calcium sensing receptor)
- CLCNKB (chloride voltage-gated channel Kb)
- FXYD2 (FXYD domain containing ion transport regulator 2)
- HNF1A (HNF1 homeobox A)
- KCNJ1 (potassium inwardly rectifying channel subfamily J member 1)
- KCNJ10 (potassium inwardly rectifying channel subfamily J member 10)
- PTH (parathyroid hormone)
- SLC12A3 (solute carrier family 12 member 3)
- TRPV5 (transient receptor potential cation channel subfamily V member 5)

Set: Hypocalciuria
